GO term: photoreceptor cell differentiation
Species: Danio rerio
Database: Gene Ontology annotations
Description: The specialization of organization of a photoreceptor, a cell that responds to incident electromagnetic radiation, particularly visible light. An example of this process is found in Drosophila melanogaster.
Identifier: GO:0046530
Parent terms: is a neuron differentiation
Child terms with annotated genes: eye photoreceptor cell differentiation (50); photoreceptor cell development (64); photoreceptor cell fate commitment (2)
Aspect: biological process
Evidence codes: IDA direct assay; IMP mutant phenotype

Genes annotated directly (4):
- slbp (stem-loop histone mRNA binding protein): acts upstream of or within, IMP PMID:25106852
- ift56 (intraflagellar transport 56): acts upstream of or within, IDA PMID:22718903
- atxn7 (ataxin 7): acts upstream of or within, IMP PMID:23226359
- kif3b (kinesin family member 3B): acts upstream of or within, IMP PMID:19384852

Further genes annotated to more specific terms (77):
- bbs5 (Bardet-Biedl syndrome 5)
- znf644b (zinc finger protein 644b)
- si:ch211-185a18.2 (si:ch211-185a18.2)
- nkd1 (NKD inhibitor of WNT signaling pathway 1)
- adgrv1 (adhesion G protein-coupled receptor V1)
- chd7 (chromodomain helicase DNA binding protein 7)
- pax6a (paired box 6a)
- neurod1 (neuronal differentiation 1)
- ift88 (intraflagellar transport 88 homolog)
- pcare1 (photoreceptor cilium actin regulator 1)
- dctn2 (dynactin subunit 2)
- ift57 (intraflagellar transport 57 homolog (Chlamydomonas))
- dzank1 (double zinc ribbon and ankyrin repeat domains 1)
- mafba (MAF bZIP transcription factor Ba)
- irx4a (iroquois homeobox 4a)
- rpgrb (retinitis pigmentosa GTPase regulator b)
- ttll11 (tubulin tyrosine ligase-like family, member 11)
- ift122 (intraflagellar transport 122 homolog (Chlamydomonas))
- rx2 (retinal homeobox gene 2)
- agtpbp1 (ATP/GTP binding carboxypeptidase 1)
- gucy2f (guanylate cyclase 2F, retinal)
- lca5 (lebercilin LCA5)
- dnmt3bb.2 (DNA methyltransferase 3 beta, tandem duplicate b.2)
- dctn1a (dynactin subunit 1a)
- pard3ab (par-3 family cell polarity regulator alpha, b)
- ush1c (Usher syndrome 1C)
- sigmar1 (sigma receptor chaperone 1)
- shha (sonic hedgehog signaling molecule a)
- pitpnb (phosphatidylinositol transfer protein, beta)
- prkci (protein kinase C, iota)
- bco1 (beta-carotene oxygenase 1)
- cacna2d4b (calcium voltage-gated channel auxiliary subunit alpha2delta 4b)
- irx1a (iroquois homeobox 1a)
- kif3a (kinesin family member 3A)
- eys (EGF-like photoreceptor maintenance factor)
- kif7 (kinesin family member 7)
- znf644a (zinc finger protein 644a)
- tmem216 (transmembrane protein 216)
- ninl (ninein-like)
- rx1 (retinal homeobox gene 1)
- poc5 (POC5 centriolar protein homolog (Chlamydomonas))
- prom1a (prominin 1a)
- rp1l1b (rp1 like 1b)
- toporsa (topoisomerase I binding, arginine/serine-rich a)
- ush2a (Usher syndrome 2A (autosomal recessive, mild))
- apc (APC regulator of WNT signaling pathway)
- popdc1 (popeye domain cAMP effector 1)
- cep290 (centrosomal protein 290)
- llgl2 (LLGL scribble cell polarity complex component 2)
- rp1l1a (rp1 like 1a)
- stra6l (STRA6-like)
- cdhr1a (cadherin related family member 1a)
- nr2e3 (nuclear receptor subfamily 2, group E, member 3)
- cfap418 (cilia and flagella associated protein 418)
- med27 (mediator complex subunit 27)
- tbx2b (T-box transcription factor 2b)
- kif17 (kinesin family member 17)
- atxn3 (ataxin 3)
- ahi1 (Abelson helper integration site 1)
- rpgrip1 (RPGR interacting protein 1)
- vangl2 (VANGL planar cell polarity protein 2)
- gdf6a (growth differentiation factor 6a)
- crx (cone-rod homeobox)
- med29 (mediator complex subunit 29)
- tulp1a (TUB like protein 1a)
- ift54 (intraflagellar transport 54)
- insm1a (INSM transcriptional repressor 1a)
- atp11a (ATPase phospholipid transporting 11A)
- med24 (mediator complex subunit 24)
- dctn1b (dynactin subunit 1b)
- synj1 (synaptojanin 1)
- rp2 (RP2 activator of ARL3 GTPase)
- bbs4 (Bardet-Biedl syndrome 4)
- tulp1b (TUB like protein 1b)
- cacna2d4a (calcium voltage-gated channel auxiliary subunit alpha2delta 4a)
- ift74 (intraflagellar transport 74)
- arl13b (ARF like GTPase 13B)
